# E2F6 (E2F transcription factor 6)

Organism: Homo sapiens
Source: RegNetwork

Targets (1617):
SENP1, ZCCHC7, CTU2, RNF32, CHMP2A, ALKBH5, FOXRED2, HLF, APBB2, PEX12, RPL29, SLC7A5, COL9A3, MYL11, PRR12, TUBB1, AKAP13, TLL1, NFYC-AS1, CDK5RAP3, ARHGAP11A, POGLUT3, DARS1, CCNT2, LACTB2,
TMEM256, EVL, LBH, OTX2, SPN, SMIM32, TCEANC2, HVCN1, MAMSTR, GPR55, SERPINB13, MORF4L1, VPS29, H2AC12, RMND1, DOCK9, DIDO1, NBEAL2, TRMT13, IGFBP1, TINF2, PCGF6, BMI1, MIR1282, EPO,
TNFRSF1B, PCNA, KIF2A, SLC40A1, DHRS3, RHOXF2B, GINS1, SFT2D2, OTULIN, CADPS, USP2, NKD2, TBX19, TFDP1, ARHGEF9, SFT2D3, CDC16, RNF168, CARMIL2, CNOT9, SOX15, LACTB2-AS1, SNX19P2, KRT1, HENMT1,
C2CD4C, EML6, TM4SF5, GATA1, H2AC11, METTL3, POLD2, PHYHIPL, NUP62, MSH6, PIGV, SMARCE1, HCST, PXMP2, SLC39A14, FOXN2, SEH1L, SBK1, RPS20, CD7, KCNS2, RHOBTB1, MAPT, SERPINB5, RPL36AL,
IGF1R, ZNF473, RAMAC, KCNH4, GOLIM4, MIR1914, RET, EPC1, LOC399815, UXS1, DEGS2, PRDM6, FUT6, SULT2B1, SUMO3, FGF21, HOXA10, TCF12, SNORD54, ATP2C2, EFCAB5, LINC00114, UNCX, UBE2M, SBNO1,
PAX6, MIMT1, PROM2, OTX1, LCN15, AFAP1L2, PI4KA, GNB4, NAA50, CRADD, HRC, POLR2M, SLC1A5, PTP4A2, E2F1, POLR2J3, CAPRIN1, DDX21, MRGPRF, ARPP19, BCL7C, CALU, STX5, CISD2, MCFD2,
LRRC4C, ORC2, UTP11, FPGT, LGALS7, N4BP2, ARHGEF10L, GLI2, RBM28, RASSF4, DDX42, PPP1R12B, TFDP2, WRAP73, OR2C1, WDR36, FRMD6, CLTC, PCDHB10, LYZ, TRMT2A, ITGB1BP2, LAMA3, PHC1, DEK,
VAT1L, PPP1R13B, SPRY2, EZH1, ROCK1P1, UBR4, CATSPERD, IGFBPL1, UXT-AS1, IFT43, MIR1915HG, PPCS, ITGA3, MIR378D2, PDIK1L, DUOXA2, ASF1B, EZH2, DTL, ATF5, EFCAB7, DDX31, ARL6IP6, BTBD10, CHCHD7,
NXT2, PDCD7, COL4A2, TMEM80, HOXC10, MEF2A, AK2, HLCS, PIP4K2B, SPON2, CLDN5, ELAVL4, ALDOA, TTC9C, MIR1227, MIR4751, GALR2, MYL2, CASP14, RCOR2, NETO2, SMG6, PRRG3, SDC1, ILF3-DT,
GHRH, BRCA1, CCDC59, CCNT1, GPX2, EBI3, MMRN2, TSPAN7, SNORA29, BARX1, TTI1, LIMS2, HS3ST3B1, TSLIG1, ARF5, UTP4, GPR183, CYP19A1, ZNF574, PRORP, PDE3B, ASGR2, PIM1, AOC3, GGPS1,
DNAAF5, MIR19B1, MBNL3, ZNF830, MGA, GGA2, FBLN1, AIG1, SNAP29, POU2F2, SNORD12C, CBX6, XKR9, ANKRD30BL, PPP1R7, RB1, CTSD, E2F3, ADCY1, FBXO2, ING2, LHX3, FBRSL1, SV2B, KLK5,
CREG2, THEM6, SLC20A1, HDAC1, BRD2, SYNGR3, ODC1, ARMC5, LTBP4, IL13, GRIN3A, ZFR, GNB1L, LATS2, YPEL1, MIR18A, FZD9, CDIP1, MYO7A, ADM, ARHGAP6, TLE3, BMP7, CEACAM1, NAPSA,
ATAD1, PTPN14, AP1G2, FANCG, PMS2, ACTL10, GSC, SUMO2, FUT5, TMEM185B, STKLD1, TRAF3, PAGR1, SLITRK1, MRPL40, FANCF, APOH, FBXW4, UBE2D3, CNNM1, CRIM1-DT, TINAGL1, PPP6R3, KLHDC1, TRIP10,
EPM2AIP1, GPR18, PLEKHH3, MYEOV, MRPL24, CASP8AP2, USP9X, LRPPRC, SNORA4, DPEP1, ARHGAP36, ARID1A, LRRC32, AMPD2, CYP2R1, PPIA, SNORD10, POLR1G, RHBDL1, TASOR2, DRC4, PRSS21, HAT1, YDJC, SPOCK3,
PAN2, LOC100133315, PROB1, SLC25A31, ZNF628, CBFA2T2, CHMP4A, HOTTIP, NSD2, RNASET2, SCX, CISD1, FAHD2B, MYCN, RTN4R, MORC4, TYRO3, STK35, NUP210, KAT5, TMED1, SHB, PCNA-AS1, KRT6C, ATP8B1,
MAD1L1, TGFBR1, TXNDC5, DYRK1A, CCDC183, ZMAT1, HOXA-AS3, RUNDC1, P2RY8, ZNF280D, SSBP4, DCN, LOC100130691, GBA1, APPL1, KCND2, RHD, PARD6B, CASP2, SERPINA1, PCDHGA9, ERBIN, PCSK2, HDHD5, YY1,
ZNF444, POU4F1, DBP, SLC17A9, RTN3, TMEM116, SERPIND1, EGLN3, RABL6, SNAR-F, UBE2Q1, SLC30A1, CFL1, LOC344967, CA2, LCLAT1, KMT5A, SMS, KLHL22, HOXB9, GLTPD2, SEZ6, LSG1, CHRDL1, GLB1L2,
RBM18, SIM2, TUBA1A, PIGZ, FRG1, CDS2, BMP15, GCC1, B4GALT1, PLCL2, CNNM3, HDAC2, SULT1A4, NETO1, NUDT3, ISM2, EHD1, ATP5PF, TCP1, CLIC1, LINC01116, TNFRSF6B, HTR7, MOGAT2, DHX40,
RPL15, TESC, DUSP4, IGFL1, ZBTB22, BRD7, TRIM50, SPIB, NOTCH2, SF3A2, SRCAP, LAMA4, TONSL, MIR3917, GMNN, SYP, MAPK8IP3, MCM5, AFP, ETFB, IER5L, CBX3, NADK, MCIDAS, SRSF2,
H2AZ1, RAB11FIP3, COQ8A, THNSL1, SSBP3, REL-DT, MFAP1, RANBP3, RNASE7, VAC14, APOC2, HCN4, CCNK, CD151, CNOT10, RUMY1, HES7, PSMA1, PDIA4, MIR129-2, VRK3, CDC45, MEPCE, TLR7, KCNA7,
MAGEA2, RASAL2, ANP32B, MIR196B, SALL1, INSM1, ZNF524, H3C10, SP9, AP4M1, DHX9, KANSL3, MCM10, RTL10, AGT, VAT1, SEMA6D, GNA15, FCHSD1, TP53I13, CDK5R1, TOMM5, ITGB4, TTC33, MIR1306,
ARHGEF25, TERF2IP, ILF3, H2BC17, C10orf88, IDH3G, ADCY10, SPHK1, LRTOMT, LRRC36, USP20, NLGN2, USP14, SCAI, KCNRG, CSTF3, SRSF10, RASAL3, NSD3, ALKBH2, NCK1, MPPED2, ADRM1, LGR5, C1orf116,
SAMSN1, RAB8A, CLIP2, HNRNPA0, CDC25A, MAP7D1, PRR14L, DIAPH1, CHST14, NUDT1, SLC39A5, SERPINF1, RAB3GAP1, HLTF, SULT4A1, PHOX2A, NCBP2, LY86, SLC7A5P2, CKLF, PLLP, ARRDC3, H2BC4, FAM76B, PER3,
THAP5, LMNA, PAXBP1, STARD9, ZACN, NIPBL, NFATC4, AFTPH, MCM7, CLPX, ZFX, ATP10A, AKR1C3, GTF3C2, CCT6B, GARRE1, SIX5, ARSJ, CCDC116, SMCHD1, DNAJC9-AS1, IARS1, MIR618, ANTKMT, TRIM73,
IRF8, FBXO9, FGL1, H2BC3, COG8, NPR3, ERP29, CACNA2D4, LIN37, SRSF7, PHKB, NKX2-4, MIR9-2HG, AATF, CRLF1, PPP3CC, ALOXE3, CRABP1, THAP7-AS1, RING1, DHDDS, EMC6, TMEM132E-DT, ATL3, FHOD1,
GTF3C4, TCF4, PPFIBP2, PIMREG, NRK, PBX3, XK, FEZF1, RHEB, BROX, CNTLN, SP140, BECN1, OXR1, SIK2, PCDHGC3, DENND1C, TRIM37, ZNF785, HSF2BP, RHCE, CCT3, RTBDN, ZNF644, LNPK,
THAP7, EPCIP-AS1, TYMP, MYOZ3, AKR7A2, MTTP, KPNB1, GGA1, SLC35D4, DCTPP1, LINC00466, EML2-AS1, ZNF503-AS2, CAPS, INKA2, HNRNPUL2, PATL1, MXD3, CTNNA1, CLTA, NOLC1, PRRC2C, PCLAF, PTPRZ1, ASPSCR1,
CTAG2, NUP153, UCK1, AMZ1, SLC4A2, KEAP1, P2RX3, POLR3GL, CIDEB, QSOX1, PSMD7, SULT1A2, HOXC12, LOC728392, NALF1, CAMK2A, MIR124-2HG, AMIGO3, SP8, ST7-OT4, N4BP2L1, CENPM, UBR7, TFAP4, ERI3,
SIVA1, SRSF1, THBS2, SPOP, PLA2G15, NELL2, KRT75, PTH2, HS6ST3, MYCNOS, CYB561, TDRD1, ABCA3, GNB3, SLC10A7, REEP1, GRHL3, MIR1247, GBX2, MCM3, SEBOX, TMEM108, MSH3, ATP8B5P, MUM1,
SNORA48, NUP155, ACTN2, ITGB1BP1, BHLHE23, LHX2, POLE4, NAGK, EIF2B3, TLK1, SV2C, PTPRK, HMGB2, METTL2B, STAG2, NADK2, SLC16A1, CNFN, CD19, GLO1, IGSF1, RUFY4, RUMY4, SEZ6L2, RGMA,
DNAJC11, SDR42E1, IL12RB1, MCF2L, MIR92A1, TACC3, PERP, ITIH2, PEG3, TKTL1, B3GALT6, GTPBP1, FANCD2OS, SULT1A3, EMC3, IQCE, PPP2R5C, MAP3K5, RAET1E, ATPAF1, TRADD, XPO1, DZIP1L, SBSN, SNORA37,
NMT2, ABHD10, CTDSP1, PMEPA1, AIF1L, CSDE1, SCARNA11, NOP53, ERH, GPAA1, ZEB1, PCSK1, SKAP1, HSPBAP1, RIMS2, EXT1, AFG2B, KIAA0930, MSH2, FUT3, SLBP, YBX2, RFC1, MYBL2, TLR10,
TANC2, SCN8A, H3-3A, HORMAD1, CHRD, ITGA5, AVEN, ENKD1, RAB42P1, C16orf54, KLF9, STAT5B, ZFAS1, MIR1244-3, FABP5P3, NINL, CLK2, TPT1-AS1, RHBG, HDAC8, LEMD3, XKR7, YTHDC1, ARPC1A, PPP3CA,
DLEU1, MZT1, TTC39B, GCHFR, SNORD2, WBP2NL, USP37, LGALS7B, ZNF75A, ADH6, EFNB1, SAP30L, KDM6A, RSRC2, TAS2R38, TNFRSF8, UBE2D4, ACAD9, WSB2, NDUFC1, RNASEH2A, GAPDH, CYB561A3, MAPK1, HMGA1,
CALML3, TRIM39, SHROOM4, KRT5, STK25, LRRFIP1, PODXL2, DCTN3, SRP68, CBLB, LIN54, HDHD5-AS1, RPL31, PNPO, NECTIN3-AS1, CFAP57, SERPINB2, NCAPG, FPGT-TNNI3K, TAF7, C6orf52, TMEM92, CD79A, DNAH6, TPM3,
WNT5A, EN2, GPR132, HMSD, SLC13A5, GLUD1, ST7, MS4A1, ECD, BRSK2, P2RY11, NES, DHRS2, LAT, APOE, ETF1, PCDH18, RYBP, MCM4, HMGN2, ANO8, STMN1, QKI, TRA2B, PGAP1,
POLD3, EPHB3, LOC285074, LIN28B, PPP1R9B, DYRK3, RSPH1, TMX2-CTNND1, RAD9A, NR2F1, CXCL16, SOAT2, RANBP1, ZRANB3, TBC1D15, HSPA9, AGFG2, AARSD1, NTRK3, RPL32, GLRA3, CREG1, USP49, TOMM40, WNK1,
TMEM268, SMC3, MAGEA9, KCNA3, CORO1C, NPAS3, RIPOR1, TPTEP1, MIR1244-2, SNORA63, CD37, RNASE4, DMC1, CYC1, SNORD12, CDC6, RPA2, NXNL2, SLCO4A1, CCL14, PIK3R3, RAB3GAP2, RCL1, PRODH, ARFGAP3,
MIR130A, TATDN2, NEK3, DNMT1, IGFL3, TRAPPC2L, SYNE1, SUV39H1, SESN1, XRCC2, MAFA, GON4L, FUT2BP, NOL4L, E2F6, LRCH3, PRRT2, MCMBP, SYCE2, NR6A1, UPK2, AKR1C1, MELK, SLC4A1, SERPINB7,
TRIM44, CBX8, LAGE3, EIF5A, SOX4, TMX2, ZNF22-AS1, MTF2, ETV4, ZNF384, DCAF16, GPRC5C, ZIC4, EPS15L1, FMNL3, ZRANB2-AS1, SLC16A14, FANCD2, TMEM256-PLSCR3, RBP4, KLHL35, G6PC1, SLC22A23, CTDSPL, TMEM179B,
RAB11B, CAMK2N2, PANK2, PTGS1, CEMIP, HNRNPDL, CTCFL, DCAF11, CDKN1B, GCH1, GP1BB, GGTLC2, STAT5A, UNG, CNOT6L, HPN, CD70, DNAJB14, SNORA67, RBM12B-AS1, APAF1, HAPSTR1, TLR1, TRIM39-RPP21, RSBN1L,
AHDC1, ZNF653, COLGALT1, CES4A, TMEM60, PRODH2, ARMC6, ALG8, TBX21, NECTIN1, NKX6-2, C3, GNAO1-AS1, MIR3618, LGI2, PHF19, MLF1, MDGA1, DSCR4, WDR62, DLGAP4, NBPF1, KIRREL1, MIR26B, GPR158,
DLL4, TAOK2, RHOXF2, MST1, AP1S1, KLK10, SYT8, PRLHR, TNXB, RPRD1B, PRMT1, RNF157, KRTDAP, DGCR8, MEX3D, RECQL5, CAMK2B, ARHGAP1, LIN52, UBC, SAP30, RNF130, ZNF22, URGCP, FABP3,
MAP3K7, TEX9, RIPOR3, AMN, AIMP2, MIR19A, HUS1B, CTNNB1, SPCS3, H2AC13, UBE2S, LSR, ECEL1, TLCD3B, CALML5, TMPO, CBX5, BSPRY, LINC00602, GAMT, EIF4A1, APOC1, RUSC1, AGPS, ZDHHC17,
CES1, RUNX3, EXD1, ITPR1, CELF2, BST2, RUMY2, ARHGDIA, SMC4, LRG1, DSCR8, SLC35A3, HYCC1, NPIPA1, PARD3, FANCA, PRDM8, SLC41A1, ENOPH1, KLHDC3, FOXRED1, HCN3, TRIP12, LINC01619, FAXDC2,
TCEAL5, RABEP1, FXYD1, IRF2, BACH1, RAD51, DUSP29, OTUD7B, SDF4, CNBP, DERL3, LACC1, RNF227, FAM111A, LPAR2, TAFA4, DKK3, TXLNA, HNRNPD, SULT1A1, TMEM53, PIGF, SAYSD1, SNORD12B, CHST11,
WNT9A, CTCF, ATP5PB, CLIP3, LPL, ATF7, TUBB, PKMYT1, CCDC85C, HES4, MIR4781, MZB1, SAT1, HSH2D, PHF5A, MBD2, LTN1, GTPBP2, SEPHS2, STAG1, SORL1, PGM2, RAB11FIP5, PTBP3, CSNK2B,
EPS8L2, RRP1B, NPY1R, GRWD1, FECH, NSF, ZNF516, ALDOC, HEMK2, EHBP1, SDF2L1, C4orf33, ZIM2, ICAM3, KRT19, IGF2BP1, XRCC1, THAP4, KCNQ4, TUFT1, CCDC122, CTDNEP1, DNLZ, HYAL1, RBPMS-AS1,
KRT6A, PAK6-AS1, MYL3, FOXK1, KIAA1143, SLC25A32, CASC15, TXNDC11, PPRC1, H3P6, THSD4, ERRFI1, TUG1, FRG1BP, SCUBE3, HSD11B1, FOXL3-OT1, MYH14, RBM26-AS1, ACTMAP, IPO4, FTCD, EBNA1BP2, LZTR1, EFCAB13,
ADIRF, CCDC12, GATA3-AS1, MCM6, APOM, TEPSIN, GMPPB, BCR, FARS2, NRGN, LOC283856, GNGT2, PHOX2B, MACIR, CORO1A, KIAA0825, PLCG2, NHLRC2, NOTUM, NASP, SUZ12, ABCA17P, PMVK, REPIN1, DYNC1H1,
NOG, KCNQ3, PLEKHJ1, LINC01623, NSFP1, NEK6, MIRLET7I, AGGF1, CCDC126, GLYR1, OGFOD2, CDX4, MLH1, LINC01124, OVOL2, AGBL5, STOML2, SGTA, SLC2A5, DLK1, TMEM132E, SLC16A6, LINC00938, TMEM200B, GNB5,
ZCWPW1, DACT2, SOX3, CRELD2, MIR218-1, PIGN, COPS6, PDGFA, IL1RN, JUN-DT, ERBB3, PHF20, CEACAM5, TRAPPC9, RHCG, CPN2, GAL3ST4, TADA3, NKD1, TNRC6B, HNF1A, ABCB4, DCPH1, TLL2, TSC22D1-AS1,
NKG7, HS6ST1, MOGAT3, BAP1, MYO16, SGK1, PABIR2, ZCCHC3, PLEKHS1, FOXF1, SLC6A4, USP44, SP3, DHX30, VIM, CELF4, MLPH, PLCD1, TRIM33, PROX1, ST6GALNAC2, GALNT11, NR0B2, NFATC2IP, HIRA,
CCDC121, XPO7, HCFC1, ACSM3, SLC6A2, TAP1, SPSB1, DENR, UHRF1, PDGFRB, CSRNP1, FUS, MIR4738, BRME1, BCL6B, MSH5, DLG3, RBM22, IL13RA2, RHOC, SOX9, KLK6, TRAPPC11, ECPAS, TM9SF1,
RSBN1, ERF, SUGP1, ENDOD1, MIR17HG, TRAF4, HP, MIR20A, SPACDR, KLF1, PRPS2, LINC00473, HCAR2, CAP1, SP5, XIAP, ZNF292, GEN1, RASGRP3, MIR1244-1, XKR5, NSUN5, RMI2, HEPACAM, SNORA81,
SERPINB10, HAMP, PRPF38A, MIR17, NR5A1, PROC, PKP3, MIR3143, GAD1, PSTPIP1, CLCN7, APIP, AIP, LOC100132215, SP6, JMJD8, RAD23A, CHRM4, PCDH7, KLK7, SAP30BP, CPNE5, ZBTB4, CD248, TRMT6,
GBA1LP, KANSL1, LYL1, KLK9, IRX5, MIR636, NFIL3, CEP295, ENO1, GNG11, BAHCC1, RBBP4, LMAN2, BMPR1B, TMEM187, CIMAP1B, KCNC1, MIR3615, SULT2A1, FAM24B, IPO11, CA5A, RTKN, PABPC1, ADAMTS19,
MAGEA3, DXO, PDE4B, TFF1, RAN, NIBAN3, TENT4A, ITGAL, LIN7A, RAB34, TNS3, SCYL3, ZNF804A, LRRC4, SRRM1, AMIGO1, POLA2, RAD51C, SEPTIN8, INSIG1, TXNRD2, PRR36, ANG, NHERF1, SLC37A4,
CENPS, SHD, KLK11, MGC12916, GUSB, GPRC5B, SCRT2, CD79B, GLCE, SERPINF2, IGF2R, TPBGL, ICAM4, ZMYND11, ETS1, ALB, MLLT1, BABAM2, LINC00933, HSPB6, MBNL1, KLF11, GDE1, NLGN3, H2AX,
ZGRF1, ZNF180, TMEM143, ZNF771, CIDECP1, ITGAX, IL4I1, MIS12, CEACAM6, LINC00910, KLK8, PTMA, H2BC11, SLC16A2, BRPF3, DNA2, XRCC6, MEIS1-AS3, DUSP9, PPIE, CDH16, MRTO4, NR2C2AP, ACBD6, CDC42BPA,
PEDS1-UBE2V1, HNRNPF, ZEB2-AS1, OPRM1, ECE1, SGCZ, CEACAM21, TFPI, CRAMP1, EPB41L5, TEX15, FXYD3, TXNRD1, SMIM5, SORCS2, COL6A1, ELOVL2, PRKCB, UBAC1, LURAP1L, DAXX, MIR196A2, RPS6, SNTA1, PRR15L,
PTPRB, GIN1, NDC1, ARF3, TLR6, STUM, ICAM5, MAGEA12, XG, CCDC66, FCER2, C17orf67, SLC66A1, IL1RAPL1, OPTN, LAMTOR1, RAB4A, IGF2, YARS1, ANKRD13D, MIR1248, C2CD2L, ASGR1, EDEM3, SETD1B,
VAMP3, LIPC, NUP214, PEDS1, CARINH, SETD2, CDH2, DNAJB9, SLC25A20, RPS13, LOC150776, NSFL1C, MIR935, C1R, CSTF2T, EIF4A2, PRKCE, ESYT1, TASOR, RAD9B, MIR1915, CLK3, CSRP2, HOXB7, FGFR3,
CDCA7, RAI1, CC2D1A, GSDMB, ASTN1, TJP3, IGFBP3, RTEL1, SERPINB3, PPM1D, TFAP2C, NUCLEOLIN, SCAF4, GPR19, OARD1, HNRNPUL1, PPIG, ANAPC15, LINC00629, TMEM245, GET4, LINC01126, DMKN, TRIM59, METTL15,
CBX1, PRKAG2, GRM7, TACR3, MRFAP1, BRPF1, SLC12A2, CSF2, CACHD1, PTGIR, HAUS8, MRPL49, RBL1, NOTCH2NLA, MAPT-IT1, SPMIP1, CSAG1
